Organism: Mus musculus
Source: Enrichr library TargetScan microRNA 2017
Set type: predicted targets of a microRNA
Resource: http://www.targetscan.org/

Genes (1048):
Hcfc2, Ubr1, Elmod1, Calu, Cit, Txlng, Tank, Tmem120a, Zfp800, Hs6st2, Aldh3a2, Zmym2, Ecscr, Alg10, Fgfr1op2, Baz1a, Pfkfb2, Gapvd1, Cabp4, Sanbr, Mysm1, Hs2st1, Zfp14, Qki, Dnajc21,
Ptar1, Clmp, Ptpn3, Pml, CCDC169-SOHLH2, Cbx4, Rnaseh2b, Cep85l, Tmcc1, Col22a1, Klhl28, 2510039O18Rik, Scn1a, Arl5b, Plxnc1, Tlcd5, Dlg3, Fyb1, Vps36, Mrps34, Slc28a3, Akt3, Arsa, Ptpn1, Tab1,
Lysmd3, Ric8b, Epm2aip1, Epb41l1, Pde1c, Uba2, Dtwd2, Pcyt1b, Zfp202, Ssr1, Mansc1, Mccc1, Dctn4, Klf8, Faxc, Cc2d1b, Vcan, Raver2, Sgms2, Fbln7, Ppm1a, Rpusd2, Hpcal4, Sec14l1, Dennd5b,
Camta1, Dpyd, Crkl, Trpc1, Sec63, Spmip8, Dennd2c, Atxn1l, Otp, Klhdc7a, Ago3, C2ORF72, Tet2, Galntl6, Nadk2, Zfp507, Zc3h12c, Ubn1, Taf1d, Rnf222, Hnf4g, Scrt1, Ebf1, Pcgf3, Pik3cg,
Slain2, Rrm2b, Ddx4, Bcl2l11, Cmas, Cd300lg, Artn, Sema5a, Rbms3, Tgfbr2, Sod3, Krt83, Evi2a, Sir2l1, Kcnj3, Stk4, Spin1, Ano3, Frs2, Satb1, Errfi1, Cetn1, Atg101, Lipg, Trappc2,
Mark1, Xiap, Rasgef1b, Aqp4, Dok7, Fam81a, Ptprt, Brms1l, Cks1b, Enah, Sgpp2, Ankrd6, Bfsp1, Rnd3, Gfra1, Slc36a1, Snx6, Cpxcr1, Pbx1, Hnrnpab, Hoga1, Limch1, Slc6a19, Rnf144a, Sox6,
Ddx50, Tmem131, Nr2c2, Nudt16, Prkcq, Lrrc7, Itgb8, Prkaa1, Fyco1, Fmo1, Mycbp, Map4, Map7, Usp6nl, Scrt2, C1ORF116, Bend2, Kcnj15, Usp37, Tmod1, Tspear, Slc35a2, Snrk, Cnst, Bmpr1b,
Magi3, Ikzf4, Cdyl, Cnot4, Lrp8, Ctdspl, Pdcl, Lrrc8a, Tsc22d3, Lpxn, Adamts5, Adamts1, Fam13a, ZNF831, Ermap, St6galnac3, Siral2, ARL17A, Gabra3, Ell3, ST20-MTHFS, Masp1, Hnf1a, Tmod2, Marveld1, Cxcl9,
Ebf3, St6galnac6, Stat4, Synpo, Creb1, Zswim7, Ttc7, Purg, Vstm4, Slc26a2, Fut4, Disc1, Hif3a, Tbl1xr1, Zc3h12b, Cacng1, Wasf3, Tnpo1, Itk, C1qtnf7, Zscan18, Arhgap32, Fez2, Ubxn2b, Fgd4,
Rgmb, Tbx5, Smyd1, Prdm12, Fam163a, Nmd3, Lypd6, Clec4e, KLLN, Gsk3b, Kifc2, Prickle2, Tmem161a, Col5a2, Papolb, Trim33, Naaladl1, Pcdh18, Sf3b2, Tusc3, Srsf1, Wdfy1, Cd38, Tbcel, KRTAP9-8,
Ints6, Ing5, Gpc5, Nos1ap, Treml2, Xylt1, Usp18, Megf11, Csf3, Pura, Sfxn5, Kctd16, St8sia1, Cxadr, Ppp3r1, Pfkm, Greb1, Selenot, Bbs10, Zc2hc1a, Slc9a1, Tcf21, Rasl10a, Samd8, Crem,
Slc4a4, H6pd, Fam221b, Tnfsf15, Agtr2, Ankrd33b, Dcaf5, Slc30a9, Diras2, Ppm1j, Edc3, Gad1, Arhgef9, Kcnma1, Arnt, Gnai3, Ier3ip1, Traf1, Ppp1r12b, Pde7a, Tmem229b, Cd33, Bhlhe22, Sdk2, Myt1l,
Akr1d1, Oxgr1, Bcap31, Nid1, Cyp1b1, Slc16a10, Zbtb43, Kdm1a, Bpgm, Rab3gap1, Mllt1, Cytip, Tubb4a, Itga1, Foxn2, Haus6, Dlgap2, Timp2, Rab11a, Prps2, Fbxo5, Dapp1, Naa40, Olfm1, Plekha8,
Lemd3, Letm1, CYP4F22, Cipc, Marcks, Zbtb41, Cdk13, Prdm1, Atf7, Mbnl1, Nde1, Acvr1c, Rnf13, Pde4d, Rbmx, C17ORF58, Neto2, Acadsb, Fn1, Mmd, PCDH11Y, Ky, Eln, Atp8a1, Efnb3,
Col4a3, Pdk3, Zfp12, Fbxl20, Map2, Sv2b, Nap1l1, Kbtbd8, Ythdf1, Susd6, Mapkapk2, Kcnc1, Trim25, Dusp12, Stk35, Celf1, Endod1, Tcerg1l, Ipo9, Oga, Krtcap3, Smg1, Pde11a, Uap1, Kidins220,
Kdm7a, Lratd1, Tyw5, Echdc2, Ing1, Slc31a1, Phf6, Mapda, Slc25a37, Pcdh7, Szrd1, Dazap2, Pck1, Fignl2, Mllt11, Cry2, Slc25a40, Sema3d, Rassf8, Tmem63c, Cntn2, Brwd3, Smcr8, Mgrn1, Braf,
C11ORF95, Itpr2, Glp1r, Btf3, Pcdh11x, Sntb1, Stmn2, Sri, St8sia4, Zfp3, Hsf2bp, Zfp24, Acsl6, Slco5a1, Atg7, Add3, Hk2, Egfl7, Sptb, Hmga1, Elovl6, Calm1, Cers6, SPRR2A, Rfx6,
Rbm41, Hephl1, Synrg, Tbc1d30, Plpp6, Zfp385b, Dnajc5, Rab33b, C5ORF38, Prr14l, Klf3, Rnf4, Ctsb, Mctp2, Tmem128, Cpn2, Fbxo11, Syt7, Alg13, Ino80d, Fam167a, Gabra1, Cbx5, Fmr1, Ammecr1,
Zdhhc2, Osr2, Cables1, Bdp1, Mdfic, Ywhab, Timm10b, Zbtb39, Sh3tc2, Slc7a6, Csrnp3, Lin28b, Acot11, Zdhhc20, TNFRSF10C, Pwwp2a, Rcsd1, C20ORF203, Lrp11, Usp35, Supt7l, Hnrnpf, Csnk1g1, Msh5, Stau1,
Atp2b3, Ankrd34b, Gng3, Myocd, Fam216b, Enam, Tcf4, Xk, Kpna4, Ankrd22, Cenpf, Ccbe1, Spin4, Nufip2, Gne, Cpeb3, Tigd2, Brd1, Atad2, Lrrc58, Dvl1, Cenpb, Tfe3, Kansl1l, Ccnd2,
N4bp2l2, Rab8b, Ube2ql1, FAM72D, Cops8, Gli3, Cd55, Tppp, Odf2l, Entpd8, Gpd2, Hemk1, Icos, Camkmt, Fsd1l, Prpf40a, Gzf1, Prkab2, C1qc, Sgcd, Dcun1d5, Col4a4, Socs4, Atrx, Ddo,
Ip6k1, Zranb2, Fnip1, Fam169a, Kcnmb4, Itpkb, Avpr1b, Fam78a, Dusp6, Ranbp2, Tmed5, Arhgap26, Lrat, Stau2, Bmp8a, Osbpl3, St6gal2, C1ORF21, Slc30a8, Cacna1c, Slc16a4, C2ORF69, Orc6, Tpd52, Chrna4,
Slc25a23, Large1, Mr1, Ccser1, Heca, Nrn1, Arhgap24, Gemin7, C15ORF52, Tomm40l, Arpin, Pip4k2a, Clock, Egf, Nsd2, Klf11, Mex3b, Dcp2, Ndufs1, Ksr2, Fam8a1, Klhl6, Cyp39a1, Mbtd1, Ophn1,
G2e3, Ccdc142, Ap1s3, Nfkbib, Vps13d, Net1, Kcnc2, Katnal1, Sec22c, SETD9, Mpped1, Olfm4, Pdk1, Aebp2, Magea5, Cnksr2, Abi1, Prg3, Mst1r, Fgfbp3, ADH1B, Mbd5, Slc5a3, Pakap, Kcna1,
Stradb, Capn5, Pex26, Kctd10, Ppargc1b, Parva, Zzz3, Vapb, Arih2, Vps13a, Unc80, Epb41l5, Dusp4, Gdpd1, Pin4, Onecut2, Zxdc, Stk38, Agfg1, Gask1b, Dsg3, Trmt9b, Mapk1, Chd1, Hbs1l,
Xdh, Dnal1, Pdc, Phip, Syt9, Slc37a4, Gda, Mmp25, Slitrk4, Erich1, Sgpl1, Trim14, Ubap1, ZFY, Apoc3, Yes1, Rspo4, Dido1, Ikbkb, Btbd7, Aplnr, Rcor1, Unkl, Trim58, Pcdh19,
Klb, Mtmr10, Fbxw2, Siah2, Ube2q2, Hddc2, Ubald1, Mex3c, Appl1, Ablim1, Ncor1, Ppp4r3b, Josd1, Nuak1, Desi2, Mul1, Flt4, Armc5, Tgfbr3, Smad2, Robo2, Coa5, Zfp518a, Nipa1, Pdia4,
Itga2, Erp44, Taf9b, Dusp16, Cltc, Colq, Cystm1, Mpp7, Spef2, Slc7a14, Kdm3a, Acap2, Zmiz1, Rspo2, Gins3, Ppp3ca, Wdr33, Hdac2, Nxt2, Tbc1d2b, Kalrn, Atat1, Celf4, Gosr2, Spry3,
Setbp1, Ago4, Ark2c, Naaladl2, Gigyf2, Extl3, Ppp1r16b, Adamts2, Hmga2, SNHG28, Slc17a6, Cst9, Lin9, Il17ra, Ado, Fchsd2, C16ORF52, Pcdh1, Htr3a, KIAA1107, Sh3rf1, Zbtb7c, Ccl22, Mllt10, Ric1,
Mre11a, Ctsf, Sorl1, Lrrc51, Etv6, Asph, Ccdc39, Msl2, Esrrg, Polr1b, Baz2b, Akap10, Cdipt, Dhx33, Dusp18, Spred1, Wasf2, Rad23b, Pcnp, Adam9, Dmtf1, Unc45b, Ptpdc1, Aff3, Ssh2,
Cplx1, Map3k21, Ghr, Rps6kb1, Zfp260, Nhs, Bcat1, Glra2, Cul2, Usf3, Samd12, Ephb2, Efcc1, Arih1, Yy2, Csde1, Tmx3, Serpinb5, Gnrhr, Prrc1, Pex2, Zfp36, Pcsk5, Kdsr, Vwa5b1,
Nktr, Kcne4, Epha3, Slc13a5, Gpr65, Ier2, Mtus2, Slc24a4, CXORF38, Tmem185b, Slc50a1, Foxp3, Ro60, Enox2, Uggt1, Atmin, Eif5a2, Lsm12, Angel2, Klf12, Mef2c, Atp11a, Ccdc43, Olfml2b, Brip1,
Mmp11, Bltp3a, Trim66, Septin7, Apobec4, Arhgap18, A4galt, Pclo, Grk2, Tanc2, Ptpn14, Gosr1, Chst11, Lyrm2, Hcrtr2, Impg2, Nsmf, Ccdc50, Nfasc, Cip2a, Popdc1, Iqcj, Tyw2, PLAC4, Gnptg,
Pmp2, Bmpr2, Prss35, Parg, Nab1, Snx4, Prrc2b, Cd28, C9ORF47, Dnajb1, Gabpa, Paqr8, ZNF197, Erbb4, Adarb2, Vsir, Garnl3, Grin2a, Rhoq, Carf, Fam107a, Med13l, Ercc4, Hipk2, Dtx4,
Cep41, Pnpt1, Csmd3, Abhd2, Chd7, Tep1, Kcnk10, Pag1, Slc26a9, Bri3bp, Hnrnpr, Glis3, Spag9, Gca, Prkn, Tmem201, Mical3, Fam72a, Aff2, Zmat4, Ikzf1, Pla2g12b, Smarce1, Cdc7, Galnt15,
Arhgap6, Sbspon, Pdp2, Cntn5, Klhl29, Ppp1r3c, Gabrb2, Cdc23, Map6, Slc16a12, Stambp, Trim2, Nexmif, B3gnt5, Mapkapk3, Cd86, Copb2, Ufsp2, Cdh26, Ano6, Slc46a3, Fmnl3, Smc1a, Hes2, Myod1,
Mettl9, Prkcb, Cstf2t, Pex13, Tcf12, Unc119, Kansl1, Pnpla8, Hmgn5, Glrb, Sirpa, Amot, Zwint, Map2k4, Csgalnact2, Ube2g2, Nmur1, Wiz, Zfx, Myo5b, Fhdc1, Gstcd, Rcor2, Serinc1, Neto1,
Atp5if1, Klhl5, Lrfn1, Arhgap1, Arhgap5, Cc2d2b, Gspt1, Nkain2, Rgs18, Gna13, Zfp148, Vps26b, Jag1, Sdr39u1, Mmut, Snap25, Gpsm1, Arhgap42, Nrk, Wnt3, Rpain, Abhd13, N4bp1, Nucks1, Syngr2,
Ube2j1, Slc25a18, Tspan12, Ttbk1, FAM72B, Dlx4, Psd3, Aldh5a1, Ube2w, Elmod2, Hsdl1, Bend4, CST9L, Trim26, C1qtnf1, Vsx2, Manea, Mettl8, Cdk14, Tmpo, Lysmd4, Cd244a, Dtna, Rapgef5, B4galt5,
Mfap3, Cavin4, Zfp46, Cx3cr1, Api5, Ppp1r3a, Ncoa2, Map3k1, Slitrk1, Zc3h12d, Sohlh2, Rfxap, Trim68, Ssx2ip, Krit1, Slc19a2, Vps13c, Ppp1r9a, Kcnk6, Ddhd1, Fam135b, Lhfpl3, ZNF606, Fat4, Slc1a3,
Rpp14, Mthfs, Xkr6, Gria4, KIAA0930, Amigo2, Rab18, Mgat4a, Cdc14a, Sdf4, Creb5, Adtrp, Mpzl1, Foxe1, Aadacl3, Itprip, Armc1, Nfatc2ip, Otx2, Slc30a7, Kdm1b, Trpa1, Dhodh, Gzmb, Dip2c,
Glrx, Mlec, Wdr26, Ahcyl2, Usp51, Pcgf5, Tor1aip2, Shc3, Zbtb4, Scrn1, Peg3, Timcc, Tenm1, Chchd3, Bcl6b, Cd200r1, Gpcpd1, Ttc39c, Ube2g1, Nipsnap3a, Sh3glb1, Kcna7

Gene set: mmu-miR-344
